Organism: Mus musculus
Source: miEAA, GO Annotations indirect mature

microRNAs (147):
mmu-let-7b-5p, mmu-miR-10a-5p, mmu-miR-10b-5p, mmu-miR-1199-5p, mmu-miR-122-5p, mmu-miR-124-3p, mmu-miR-125a-3p, mmu-miR-125b-5p, mmu-miR-126a-5p, mmu-miR-129-5p, mmu-miR-130a-3p, mmu-miR-134-5p, mmu-miR-136-5p, mmu-miR-138-5p, mmu-miR-140-5p, mmu-miR-149-5p, mmu-miR-150-5p, mmu-miR-15a-5p, mmu-miR-17-5p, mmu-miR-181a-5p, mmu-miR-185-5p, mmu-miR-1894-5p, mmu-miR-1897-5p, mmu-miR-1903, mmu-miR-190a-5p,
mmu-miR-190b-5p, mmu-miR-1912-3p, mmu-miR-1929-5p, mmu-miR-1955-5p, mmu-miR-1971, mmu-miR-1981-5p, mmu-miR-19a-3p, mmu-miR-19b-3p, mmu-miR-1b-5p, mmu-miR-200a-3p, mmu-miR-200b-3p, mmu-miR-200c-3p, mmu-miR-203-5p, mmu-miR-208a-3p, mmu-miR-208b-3p, mmu-miR-20a-5p, mmu-miR-210-3p, mmu-miR-21a-5p, mmu-miR-223-3p, mmu-miR-24-3p, mmu-miR-26a-5p, mmu-miR-27a-3p, mmu-miR-297a-5p, mmu-miR-297b-3p, mmu-miR-298-5p,
mmu-miR-29a-3p, mmu-miR-29b-1-5p, mmu-miR-29b-3p, mmu-miR-3065-5p, mmu-miR-3067-5p, mmu-miR-3078-5p, mmu-miR-3095-3p, mmu-miR-30e-5p, mmu-miR-324-3p, mmu-miR-324-5p, mmu-miR-326-3p, mmu-miR-329-3p, mmu-miR-33-5p, mmu-miR-335-3p, mmu-miR-338-3p, mmu-miR-339-5p, mmu-miR-340-5p, mmu-miR-344d-3p, mmu-miR-344e-3p, mmu-miR-3473a, mmu-miR-3473c, mmu-miR-34b-3p, mmu-miR-34b-5p, mmu-miR-3572-3p, mmu-miR-362-3p,
mmu-miR-369-3p, mmu-miR-374b-5p, mmu-miR-374c-5p, mmu-miR-410-3p, mmu-miR-425-5p, mmu-miR-429-3p, mmu-miR-431-5p, mmu-miR-434-3p, mmu-miR-448-5p, mmu-miR-466a-3p, mmu-miR-466b-3p, mmu-miR-466c-3p, mmu-miR-466d-3p, mmu-miR-466d-5p, mmu-miR-466e-3p, mmu-miR-466f-3p, mmu-miR-466h-5p, mmu-miR-466i-5p, mmu-miR-466j, mmu-miR-466k, mmu-miR-466l-5p, mmu-miR-466m-3p, mmu-miR-466m-5p, mmu-miR-466n-3p, mmu-miR-466n-5p,
mmu-miR-466o-3p, mmu-miR-466p-3p, mmu-miR-466q, mmu-miR-467f, mmu-miR-467g, mmu-miR-494-3p, mmu-miR-499-5p, mmu-miR-503-5p, mmu-miR-5107-5p, mmu-miR-5116, mmu-miR-5119, mmu-miR-654-3p, mmu-miR-665-3p, mmu-miR-669a-3-3p, mmu-miR-669a-3p, mmu-miR-669c-3p, mmu-miR-669e-5p, mmu-miR-669f-3p, mmu-miR-669m-3p, mmu-miR-669m-5p, mmu-miR-669o-3p, mmu-miR-671-3p, mmu-miR-680, mmu-miR-686, mmu-miR-690,
mmu-miR-692, mmu-miR-6927-3p, mmu-miR-694, mmu-miR-6945-3p, mmu-miR-6951-5p, mmu-miR-7013-3p, mmu-miR-7026-5p, mmu-miR-7035-3p, mmu-miR-7042-3p, mmu-miR-706, mmu-miR-709, mmu-miR-7217-5p, mmu-miR-7233-3p, mmu-miR-743a-3p, mmu-miR-743b-3p, mmu-miR-758-3p, mmu-miR-7648-5p, mmu-miR-7b-5p, mmu-miR-876-5p, mmu-miR-882, mmu-miR-9-5p, mmu-miR-92a-3p

microRNA set: embryonic organ development (GO:0048568)
